Organism: Homo sapiens
Source: KEA3, mentha library
Content: binding partners from mentha

Interacting proteins (16):
DSG1, TXNDC5, MAX, AIM2, VRK1, TSG101, TWF2, ZNF524, SP4, RAN, NR2E1, PLK1, FOXD3, FOXP1, JUN, CSNK2B

Kinase: VRK3 (VRK serine/threonine kinase 3)
